Organism: Homo sapiens
Source: miEAA, NPInter mature

microRNAs (26):
- hsa-miR-3134
- hsa-miR-205-3p
- hsa-miR-1253
- hsa-miR-541-3p
- hsa-miR-579-3p
- hsa-miR-4311
- hsa-miR-3165
- hsa-miR-1261
- hsa-miR-573
- hsa-miR-151a-3p
- hsa-miR-135b-3p
- hsa-miR-182-3p
- hsa-miR-1303
- hsa-miR-412-3p
- hsa-miR-379-3p
- hsa-miR-212-5p
- hsa-miR-3156-5p
- hsa-miR-1321
- hsa-miR-1276
- hsa-miR-576-3p
- hsa-miR-22-3p
- hsa-miR-3162-5p
- hsa-miR-1249-3p
- hsa-miR-145-3p
- hsa-miR-583
- hsa-miR-548n

microRNA set: PHB
